Organism: Mus musculus
Source: MSigDB 2026.2.Mm, Mammalian Phenotype Ontology

Members (7):
Arx Eif2ak3 Glis3 Isl1 Neurog3 Onecut1 Pax6

Set: MP_ABSENT_PANCREATIC_ALPHA_CELLS
absence of the cells of the pancreas that secrete glucagon
Exact source: MP:0009178
